GO term: regulation of cell adhesion
Species: Xenopus tropicalis
Database: Gene Ontology annotations
Description: Any process that modulates the frequency, rate or extent of attachment of a cell to another cell or to the extracellular matrix.
Identifier: GO:0030155
Parent terms: is a regulation of cellular process
Regulates: regulates cell adhesion
Child terms with annotated genes: negative regulation of cell adhesion (33); regulation of cell-substrate adhesion (17); regulation of cell-cell adhesion (93); regulation of cell adhesion mediated by integrin (5); positive regulation of cell adhesion (42)
Aspect: biological process
Evidence codes: IBA biological aspect of ancestor; IEA electronic annotation; ISS sequence or structural similarity

Genes annotated directly (4):
- cbll1 (Cbl proto-oncogene-like 1, E3 ubiquitin protein ligase): involved in, IBA
- ppp1cb (protein phosphatase 1, catalytic subunit, beta isozyme): acts upstream of or within, ISS
- tnc (tenascin C): involved in, IBA
- tnxb (tenascin XB): involved in, IBA

Genes annotated directly: acts upstream of or within, IEA (7):
- abl2 (ABL proto-oncogene 2, non-receptor tyrosine kinase)
- lama1 (laminin subunit alpha 1)
- lama2 (laminin subunit alpha 2)
- lama3 (laminin subunit alpha 3)
- lama4 (laminin subunit alpha 4)
- lama5 (laminin subunit alpha 5)
- lmo7 (LIM domain 7 protein)

Further genes annotated to more specific terms (120):
- pkp1 (plakophilin 1)
- abl1 (ABL proto-oncogene 1, non-receptor tyrosine kinase)
- LOC101731445 (butyrophilin-like protein 10)
- jak2 (Janus kinase 2 (a protein tyrosine kinase))
- LOC116406483 (butyrophilin subfamily 3 member A2-like)
- LOC100495695 (butyrophilin-like protein 8)
- thy1 (Thy-1 cell surface antigen)
- LOC100496876 (selection and upkeep of intraepithelial T-cells protein 2)
- cd274 (CD274 molecule)
- plxnd1 (plexin D1)
- mhc2-dma (major histocompatibility complex, class II, DM alpha)
- LOC105945166 (selection and upkeep of intraepithelial T-cells protein 1)
- LOC100489603 (T-lymphocyte activation antigen CD86)
- LOC100486158 (uncharacterized LOC100486158)
- igf2 (insulin like growth factor 2)
- LOC116406856 (myelin-oligodendrocyte glycoprotein-like)
- btn2a2 (butyrophilin subfamily 2 member A2)
- LOC105945593 (CD276 antigen homolog)
- LOC100489320
- plxnb3 (plexin B3)
- tnfrsf21 (tumor necrosis factor receptor superfamily member 21)
- ap1ar (adaptor related protein complex 1 associated regulatory protein)
- LOC105948244
- hhla2 (HHLA2 member of B7 family)
- LOC101733573 (butyrophilin subfamily 3 member A2)
- vit (vitrin)
- tmx1 (thioredoxin-related transmembrane protein 1)
- LOC105945712 (programmed cell death 1 ligand 2)
- macf1 (microtubule actin crosslinking factor 1)
- LOC116411566 (CD276 antigen-like)
- plxnc1 (plexin C1)
- cbl (Cbl proto-oncogene, E3 ubiquitin protein ligase)
- mhc2-daa (major histocompatibility complex, class II, DA alpha)
- lgals9c (lectin, galactoside-binding, soluble, 9C)
- LOC100486763 (butyrophilin subfamily 3 member A2)
- ecm2.2 (extracellular matrix protein 2, female organ and adipocyte specific, gene 2)
- akna (AT-hook transcription factor)
- LOC101732679 (selection and upkeep of intraepithelial T-cells protein 2)
- LOC101731191
- fgg (fibrinogen gamma chain)
- lgals9 (galectin 9)
- LOC116412071 (chymotrypsin-like elastase family member 2A)
- dusp22 (dual specificity phosphatase 22)
- vsir (V-set immunoregulatory receptor)
- btnl8 (butyrophilin like 8)
- triobp (TRIO and F-actin binding protein)
- icoslg (inducible T cell costimulator ligand)
- dusp22a (dual specificity protein phosphatase 22-A)
- btnl10 (butyrophilin-like protein 10 gene 1)
- ptpn22 (protein tyrosine phosphatase non-receptor type 22)
- LOC101734343 (chymotrypsin-like elastase family member 2A)
- mhc2-dab (major histocompatibility complex, class II, DA beta)
- hspd1 (heat shock protein family D (Hsp60) member 1)
- ccdc80 (coiled-coil domain containing 80)
- icos (inducible T-cell costimulator)
- syk (spleen tyrosine kinase)
- fgl1a (fibrinogen like 1A)
- nexmif (neurite extension and migration facto)
- vtcn1 (V-set domain containing T cell activation inhibitor 1 gene 1)
- LOC100494525 (butyrophilin-like protein 10)
- cblb (Cbl proto-oncogene B, E3 ubiquitin protein ligase)
- LOC101733514 (selection and upkeep of intraepithelial T-cells protein 1)
- mhc2-dcb (major histocompatibility complex, class II, DC beta)
- dennd6a (DENN/MADD domain containing 6A)
- agr2 (anterior gradient 2, protein disulphide isomerase family member)
- LOC100496169 (selection and upkeep of intraepithelial T-cells protein 6)
- fermt3 (FERM domain containing kindlin 3)
- btn2a1 (butyrophilin subfamily 2 member A1)
- cd80 (CD80 molecule)
- tesc (tescalcin)
- fgl1b (fibrinogen like 1B)
- hsph1 (heat shock protein family H (Hsp110) member 1)
- tnfrsf14 (TNF receptor superfamily member 14)
- pag1 (phosphoprotein membrane anchor with glycosphingolipid microdomains 1)
- kng1 (kininogen 1)
- LOC100497039 (selection and upkeep of intraepithelial T-cells protein 2)
- ecm2 (extracellular matrix protein 2, female organ and adipocyte specific, gene 1)
- plxnb1 (plexin B1)
- LOC100496798 (butyrophilin subfamily 1 member A1)
- cd86 (T-lymphocyte activation antigen CD86)
- cyrib (CYFIP related Rac1 interactor B)
- mfsd2b (major facilitator superfamily domain-containing protein 2b)
- LOC116406665 (selection and upkeep of intraepithelial T-cells protein 2-like)
- LOC108645255 (tyrosine-protein phosphatase non-receptor type substrate 1)
- LOC101733331 (butyrophilin subfamily 3 member A2)
- lgals9b (galectin 9B)
- itgb1bp1 (integrin subunit beta 1 binding protein 1)
- bcl6 (BCL6, transcription repressor)
- LOC101731430 (selection and upkeep of intraepithelial T-cells protein 2-like)
- btn3a2 (butyrophilin subfamily 3 member A3-like)
- spock2 (SPARC (osteonectin), cwcv and kazal like domains proteoglycan 2)
- dock8 (dedicator of cytokinesis 8)
- ndnf (neuron-derived neurotrophic factor)
- podxl (podocalyxin like)
- limch1 (LIM and calponin homology domains 1)
- vtcn1.2 (V-set domain containing T cell activation inhibitor 1 gene 2)
- LOC100485233 (putative selection and upkeep of intraepithelial T-cells protein 1 homolog)
- ambra1 (autophagy/beclin-1 regulator 1)
- LOC100492877 (butyrophilin subfamily 2 member A2)
- fga (fibrinogen alpha chain)
- cela2a (chymotrypsin like elastase 2A)
- LOC100495215 (selection and upkeep of intraepithelial T-cells protein 2-like)
- spock3 (SPARC (osteonectin), cwcv and kazal like domains proteoglycan 3)
- jak3 (Janus kinase 3 (a protein tyrosine kinase, leukocyte))
- tnfaip8l2 (TNF alpha induced protein 8 like 2)
- LOC101733623 (selection and upkeep of intraepithelial T-cells protein 2)
- pdcd1lg2 (programmed cell death 1 ligand 2)
- plxnb2 (plexin B2)
- LOC108644855 (butyrophilin-like protein 2)
- igf3 (insulin-like growth factor 3)
- dusp3 (dual specificity phosphatase 3)
- rell2 (RELT-like 2)
- LOC100496873 (uncharacterized LOC100496873)
- efna5 (ephrin A5)
- fgb (fibrinogen beta chain)
- LOC100497195 (selection and upkeep of intraepithelial T-cells protein 2)
- znf703 (zinc finger protein 703)
- tyk2 (tyrosine kinase 2)
- klhl25 (kelch like family member 25)
- LOC105945375
